GO term: pentosyltransferase activity
Species: Aspergillus nidulans FGSC A4
Database: Gene Ontology annotations
Description: Catalysis of the transfer of a pentosyl group from one compound (donor) to another (acceptor).
Identifier: GO:0016763
Synonyms: transferase activity, transferring pentosyl groups
Parent terms: is a glycosyltransferase activity
Child terms with annotated genes: imidazoleglycerol-phosphate synthase activity (1); ATP phosphoribosyltransferase activity (1); NAD+ poly-ADP-ribosyltransferase activity (3); amidophosphoribosyltransferase activity (1); anthranilate phosphoribosyltransferase activity (1); nicotinate-nucleotide diphosphorylase (carboxylating) activity (1); orotate phosphoribosyltransferase activity (2); purine-nucleoside phosphorylase activity (2); uracil phosphoribosyltransferase activity (3); tRNA-guanosine(34) queuine transglycosylase activity (3); xylosyltransferase activity (1); tRNA adenosine(64)-2'-O-ribosylphosphate transferase activity (1); purine phosphoribosyltransferase activity (2); cysteine-dependent adenosine diphosphate thiazole synthase activity (1); NAD+-protein mono-ADP-ribosyltransferase activity (1)
Aspect: molecular function
Evidence codes: IBA biological aspect of ancestor; IEA electronic annotation

Genes annotated directly (1):
- ANIA_07709 (tRNA A64-2'-O-ribosylphosphate transferase): enables, IBA; IEA

Genes annotated directly: enables, IEA (8):
- ANIA_03431 (nicotinate-nucleotide diphosphorylase (carboxylating))
- AN10230
- ANIA_03634 (anthranilate phosphoribosyltransferase)
- ANIA_06490 (purine-nucleoside phosphorylase)
- ANIA_09083 (adenine phosphoribosyltransferase APT1)
- hisHF
- ANIA_06993 (xanthine phosphoribosyltransferase)
- thiA (thiamine thiazole synthase thiF)

Further genes annotated to more specific terms (14):
- ANIA_00482 (putative ubiquitin conjugating enzyme)
- ANIA_02451 (queuosine 5'-phosphate N-glycosylase/hydrolase)
- ANIA_00919 (uncharacterized protein)
- bxlB (protein bxlB)
- ANIA_03748 (ATP phosphoribosyltransferase)
- ANIA_05884 (orotate phosphoribosyltransferase pyrF)
- ANIA_08214 (tRNA-ribosyltransferase family protein)
- ANIA_02133 (uracil phosphoribosyltransferase)
- ANIA_07028 (uncharacterized protein)
- ANIA_08869 (uracil phosphoribosyltransferase)
- ANIA_00474 (uracil phosphoribosyltransferase)
- ANIA_10837 (amidophosphoribosyltransferase)
- ANIA_03129 (protein prpA)
- ANIA_11067 (putative SIR2 family histone deacetylase)
